Organism: Homo sapiens
Source: Harmonizome dataset DisGeNET Gene-Disease Associations
Set type: disease
Association: gene-disease associations curated from genetic association studies
Measurement: genetic association by data aggregation from genome-wide association and other genetic association studies

Genes (33):
- LEPR (leptin receptor)
- PRMT7 (protein arginine methyltransferase 7)
- MAGI2 (membrane associated guanylate kinase, WW and PDZ domain containing 2)
- EXOSC2 (exosome component 2)
- TKT (transketolase)
- KLHL17 (kelch like family member 17)
- SAMHD1 (SAM and HD domain containing deoxynucleoside triphosphate triphosphohydrolase 1)
- POC1A (POC1 centriolar protein A)
- GH1 (growth hormone 1)
- IGFBP3 (insulin like growth factor binding protein 3)
- VDR (vitamin D receptor)
- CRIPT (CXXC repeat containing interactor of PDZ3 domain)
- CCL8 (C-C motif chemokine ligand 8)
- IGF1 (insulin like growth factor 1)
- IHH (Indian hedgehog signaling molecule)
- SOCS2 (suppressor of cytokine signaling 2)
- IGF1R (insulin like growth factor 1 receptor)
- NR0B2 (nuclear receptor subfamily 0 group B member 2)
- GSC (goosecoid homeobox)
- PTPRQ (protein tyrosine phosphatase receptor type Q)
- XRCC4 (X-ray repair cross complementing 4)
- PTPN6 (protein tyrosine phosphatase non-receptor type 6)
- SHOX (SHOX homeobox)
- JAK2 (Janus kinase 2)
- CDX2 (caudal type homeobox 2)
- ARCN1 (archain 1 coat protein complex I subunit delta)
- GHR (growth hormone receptor)
- NPR2 (natriuretic peptide receptor 2)
- ARX (aristaless related homeobox)
- CCL2 (C-C motif chemokine ligand 2)
- NBAS (NBAS subunit of NRZ tethering complex)
- MAT1A (methionine adenosyltransferase 1A)
- BMP2 (bone morphogenetic protein 2)

Gene list: Short Stature
A height below that which is expected according to age and gender norms. Although there is no universally accepted definition of short stature, many refer to short stature as height more than 2 standard deviations below the mean for age and gender (or below the 3rd percentile for age and gender dependent norms). (Human Phenotype Ontology, HP_0004322)
Link: https://www.disgenet.org/browser/0/1/0/C1845118
